KIF23 (Homo sapiens): relations recorded in curated interaction databases (part 1 of 2)

KIF23 interacts with AATF (BioGRID) [PMID 31586073]; ABCA13 (BioGRID) [PMID 31586073]; ABCD1 (BioGRID) [PMID 31586073]; ABCD3 (BioGRID) [PMID 31586073]; ABCF1 (BioGRID) [PMID 31586073]; ABCG2 (BioGRID) [PMID 31586073]; ABHD12B (BioGRID) [PMID 31586073]; ACADM (BioGRID) [PMID 31586073]; ACADVL (BioGRID) [PMID 31586073]; ACCS (BioGRID) [PMID 31586073]; ACIN1 (BioGRID) [PMID 31586073]; ACLY (BioGRID) [PMID 31586073]; ACOT9 (BioGRID) [PMID 31586073]; ACSL3 (BioGRID) [PMID 31586073]; ACSL4 (BioGRID) [PMID 31586073]; ACTA1 (HPRD) [PMID 11877456]; ACTC1 (BioGRID) [PMID 31586073]; ADA2 (BioGRID) [PMID 31586073]; ADAR (BioGRID) [PMID 31586073]; ADD2 (BioGRID) [PMID 31586073]; AFF4 (BioGRID) [PMID 31586073]; AGO3 (BioGRID) [PMID 31586073]; AGPS (BioGRID) [PMID 31586073]; AHNAK (BioGRID) [PMID 31586073]; AHNAK2 (BioGRID) [PMID 31586073].
KIF23 interacts with AHSG (BioGRID) [PMID 31586073]; AIMP1 (BioGRID) [PMID 31586073]; AK9 (BioGRID) [PMID 31586073]; AKAP17A (BioGRID) [PMID 31586073]; AKAP8L (BioGRID) [PMID 31586073]; ALB (BioGRID) [PMID 31586073]; ALDH18A1 (BioGRID) [PMID 31586073]; ALDH3A2 (BioGRID) [PMID 31586073]; ALMS1 (BioGRID) [PMID 31586073]; ALPG (BioGRID) [PMID 31586073]; ALPI (BioGRID) [PMID 31586073]; ALPP (BioGRID) [PMID 31586073]; ALYREF (BioGRID) [PMID 31586073]; AMH (BioGRID) [PMID 31586073]; ANLN (BioGRID) [PMID 31586073]; ANP32E (BioGRID) [PMID 31586073]; ANXA1 (BioGRID) [PMID 31586073]; ANXA2 (BioGRID) [PMID 31586073]; AP2A1 (BioGRID) [PMID 31586073]; APC (BioGRID) [PMID 31586073]; APEX1 (BioGRID) [PMID 34079125]; APOBEC3C (BioGRID) [PMID 31586073]; APOBEC3D (IntAct/BioGRID) [PMID 28514442, 33961781]; ARF3 (BioGRID/HPRD) [PMID 10506747, 31586073]; ARF4 (BioGRID) [PMID 31586073].
KIF23 interacts with ARF5 (BioGRID) [PMID 31586073]; ARF6 (IntAct/BioGRID) [PMID 22522702, 22580824, 31586073, 35844135]; ARGLU1 (BioGRID) [PMID 31586073]; ARHGAP21 (BioGRID) [PMID 31586073]; ARHGEF2 (BioGRID) [PMID 31586073]; ARHGEF6 (BioGRID) [PMID 31586073]; ARL6IP4 (BioGRID) [PMID 31586073]; ASF1A (BioGRID) [PMID 34079125]; ASNS (BioGRID) [PMID 31586073]; ASPH (BioGRID) [PMID 31586073]; ASPM (BioGRID) [PMID 31586073]; ATAD3A (BioGRID) [PMID 31586073]; ATAD3B (BioGRID) [PMID 31586073]; ATAD3C (BioGRID) [PMID 31586073]; ATF1 (BioGRID) [PMID 31586073]; ATG7 (BioGRID) [PMID 31586073]; ATOX1 (BioGRID) [PMID 31586073]; ATP2A2 (IntAct/BioGRID) [PMID 26496610, 31586073]; ATP2B3 (BioGRID) [PMID 31586073]; ATP5F1A (BioGRID) [PMID 31586073]; ATP5F1B (BioGRID) [PMID 31586073]; ATP5F1C (BioGRID) [PMID 31586073]; ATP5PO (BioGRID) [PMID 31586073]; ATXN2L (BioGRID) [PMID 31586073]; ATXN7L2 (BioGRID) [PMID 31586073].
KIF23 interacts with AURKB (BioGRID) [PMID 31586073]; BAG1 (BioGRID) [PMID 31586073]; BAG2 (BioGRID) [PMID 31586073]; BAG3 (BioGRID) [PMID 31586073]; BANF1 (BioGRID) [PMID 31586073]; BCAS2 (BioGRID) [PMID 31586073]; BCLAF1 (BioGRID) [PMID 31586073]; BDKRB2 (BioGRID) [PMID 31586073]; BEX2 (BioGRID) [PMID 31586073]; BIRC3 (BioGRID) [PMID 30948266]; BIRC5 (BioGRID) [PMID 31586073]; BIRC6 (IntAct/BioGRID) [PMID 18329369]; BMS1 (BioGRID) [PMID 31586073]; BNIP3L (BioGRID) [PMID 31586073]; BOLA2 (BioGRID) [PMID 31586073]; BOLA2B (BioGRID) [PMID 31586073]; BOP1 (BioGRID) [PMID 31586073]; BRCA1 (IntAct/BioGRID) [PMID 26831064, 29656893]; BRD4 (BioGRID) [PMID 32416067]; BRIX1 (BioGRID) [PMID 31586073]; BST2 (BioGRID) [PMID 31586073]; BUB3 (BioGRID) [PMID 31586073]; C1QBP (BioGRID) [PMID 31586073]; C1orf35 (BioGRID) [PMID 31586073]; C2CD3 (BioGRID) [PMID 31586073].
KIF23 interacts with C4BPA (BioGRID) [PMID 31586073]; C7orf50 (BioGRID) [PMID 31586073]; CALM1 (BioGRID) [PMID 31586073, 35271311]; CALM2 (BioGRID) [PMID 31586073, 35271311]; CALM3 (BioGRID) [PMID 31586073, 35271311]; CALML3 (BioGRID) [PMID 31586073]; CALU (BioGRID) [PMID 31586073]; CAMK2G (BioGRID) [PMID 31586073]; CAPRIN1 (BioGRID) [PMID 31586073]; CAPZA2 (BioGRID) [PMID 31586073]; CAPZB (BioGRID) [PMID 31586073, 35271311]; CAVIN1 (BioGRID) [PMID 31586073]; CBS (BioGRID) [PMID 31586073]; CBX3 (BioGRID) [PMID 34079125, 35831314]; CCAR1 (BioGRID) [PMID 31586073]; CCDC138 (BioGRID) [PMID 31586073]; CCNF (BioGRID) [PMID 36114006]; CCP110 (IntAct) [PMID 35709258]; CCT4 (BioGRID) [PMID 31586073]; CD109 (BioGRID) [PMID 31586073]; CD200R1L (BioGRID) [PMID 31586073]; CD2AP (IntAct/BioGRID) [PMID 26496610, 31586073]; CD44 (BioGRID) [PMID 31586073]; CD55 (BioGRID) [PMID 31586073]; CD59 (BioGRID) [PMID 31586073].
KIF23 interacts with CDCA8 (BioGRID) [PMID 31586073]; CDK5RAP2 (DIP) [PMID 26297806]; CDK9 (BioGRID) [PMID 31586073]; CDKL2 (IntAct/BioGRID) [PMID 32707033]; CEBPZ (BioGRID) [PMID 31586073]; CENPA (BioGRID) [PMID 15009096]; CENPV (BioGRID) [PMID 31586073]; CEP135 (BioGRID) [PMID 31586073]; CEP152 (DIP) [PMID 26297806]; CEP170 (IntAct/DIP/BioGRID) [PMID 26297806, 31586073, 35709258]; CEP250 (BioGRID) [PMID 31586073]; CEP55 (IntAct/BioGRID) [PMID 26496610, 31586073]; CEP63 (DIP) [PMID 26297806]; CFAP184 (BioGRID) [PMID 33961781]; CFAP276 (BioGRID) [PMID 31586073]; CFL1 (BioGRID) [PMID 31586073]; CFL2 (BioGRID) [PMID 31586073]; CFTR (IntAct) [PMID 36012204]; CHCHD3 (BioGRID) [PMID 31586073]; CHCHD6 (BioGRID) [PMID 31586073]; CHD1 (BioGRID) [PMID 31586073]; CHD3 (BioGRID) [PMID 31586073]; CHD4 (BioGRID) [PMID 31586073]; CHD9 (BioGRID) [PMID 31586073]; CHERP (BioGRID) [PMID 31586073].
KIF23 interacts with CHMP4B (BioGRID) [PMID 31586073]; CHMP4C (BioGRID) [PMID 31586073]; CIT (BioGRID) [PMID 31586073]; CKAP4 (BioGRID) [PMID 31586073]; CLBA1 (BioGRID) [PMID 31586073]; CLCN1 (BioGRID) [PMID 31586073]; CLEC4D (BioGRID) [PMID 34709727]; CLEC4E (BioGRID) [PMID 34709727]; CLK1 (BioGRID) [PMID 26167880]; CLPX (BioGRID) [PMID 31586073]; CLTC (BioGRID) [PMID 31586073]; CNBP (BioGRID) [PMID 31586073]; CNN2 (BioGRID) [PMID 31586073]; CNTNAP4 (BioGRID) [PMID 31586073]; COASY (BioGRID) [PMID 31586073]; COBLL1 (BioGRID) [PMID 35831314]; COIL (BioGRID) [PMID 31586073, 34079125]; COL5A1 (BioGRID) [PMID 31586073]; COMMD4 (BioGRID) [PMID 31586073]; COMT (BioGRID) [PMID 31586073]; COPA (BioGRID) [PMID 31586073]; COPB1 (BioGRID) [PMID 31586073]; COPE (BioGRID) [PMID 31586073]; COPG2 (BioGRID) [PMID 31586073]; COPZ1 (BioGRID) [PMID 35271311].
KIF23 interacts with CORO1C (BioGRID) [PMID 31586073]; COX7A2 (BioGRID) [PMID 31586073]; CPD (BioGRID) [PMID 31586073]; CPM (BioGRID) [PMID 31586073]; CPS1 (BioGRID) [PMID 31586073]; CPSF1 (BioGRID) [PMID 31586073]; CRKL (BioGRID) [PMID 31586073]; CS (BioGRID) [PMID 31586073]; CSNK1A1 (BioGRID) [PMID 31586073]; CSNK1A1L (BioGRID) [PMID 31586073]; CSNK1D (BioGRID) [PMID 31586073]; CSNK2A1 (BioGRID) [PMID 31586073]; CSNK2A2 (BioGRID) [PMID 31586073]; CSNK2A3 (BioGRID) [PMID 31586073]; CSTB (BioGRID) [PMID 31586073]; CTNNB1 (BioGRID) [PMID 31586073]; CTPS1 (BioGRID) [PMID 31586073]; CTPS2 (BioGRID) [PMID 31586073]; CTSL (BioGRID) [PMID 34709727]; CUL1 (BioGRID) [PMID 31586073]; CUL4A (BioGRID) [PMID 31586073, 35831314]; CUL5 (BioGRID) [PMID 35831314]; CYP51A1 (BioGRID) [PMID 31586073]; DBN1 (BioGRID) [PMID 31586073]; DCD (BioGRID) [PMID 31586073].
KIF23 interacts with DDA1 (BioGRID) [PMID 37689310]; DDB1 (BioGRID) [PMID 31586073, 35831314]; DDX1 (BioGRID) [PMID 31586073]; DDX17 (BioGRID) [PMID 31586073]; DDX18 (BioGRID) [PMID 31586073]; DDX20 (BioGRID) [PMID 31586073]; DDX21 (BioGRID) [PMID 31586073]; DDX23 (BioGRID) [PMID 31586073]; DDX27 (BioGRID) [PMID 31586073]; DDX41 (BioGRID) [PMID 31586073]; DDX5 (BioGRID) [PMID 31586073]; DDX50 (BioGRID) [PMID 31586073]; DES (BioGRID) [PMID 31586073]; DHX15 (BioGRID) [PMID 31586073]; DHX16 (BioGRID) [PMID 31586073]; DHX30 (BioGRID) [PMID 31586073]; DHX36 (BioGRID) [PMID 31586073]; DHX38 (BioGRID) [PMID 35831314]; DHX57 (BioGRID) [PMID 31586073]; DHX9 (BioGRID) [PMID 31586073]; DIMT1 (BioGRID) [PMID 31586073]; DKC1 (BioGRID) [PMID 31586073]; DLAT (BioGRID) [PMID 31586073]; DLG5 (BioGRID) [PMID 31586073]; DMD (IntAct/BioGRID) [PMID 28514442, 33961781].
KIF23 interacts with DNAJA2 (BioGRID) [PMID 31586073]; DNAJC10 (BioGRID) [PMID 31586073]; DNAJC18 (BioGRID) [PMID 31586073]; DOCK7 (BioGRID) [PMID 31586073]; DOT1L (BioGRID) [PMID 35850772]; DRG1 (BioGRID) [PMID 26344197]; DROSHA (BioGRID) [PMID 31586073]; DSC1 (BioGRID) [PMID 31586073]; DSG1 (BioGRID) [PMID 31586073]; DSG2 (BioGRID) [PMID 31586073]; DSP (BioGRID) [PMID 31586073]; DYNC1H1 (BioGRID) [PMID 31586073]; DYNLL1 (BioGRID) [PMID 31586073]; DYRK1A (BioGRID) [PMID 30979931]; EBNA1BP2 (BioGRID) [PMID 31586073]; ECHS1 (BioGRID) [PMID 31586073]; ECI2 (BioGRID) [PMID 31586073]; ECT2 (IntAct/DIP/BioGRID) [PMID 19468300, 22750944, 31586073]; EEF1G (BioGRID) [PMID 31586073]; EEF2 (BioGRID) [PMID 31586073]; EFR3A (BioGRID) [PMID 31586073]; EFTUD2 (BioGRID) [PMID 31586073]; EIF2S2 (BioGRID) [PMID 26344197]; EIF3E (BioGRID) [PMID 31586073]; EIF3F (BioGRID) [PMID 31586073].
KIF23 interacts with EIF3L (BioGRID) [PMID 31586073]; EIF4A1 (BioGRID) [PMID 31586073]; EIF4A2 (BioGRID) [PMID 31586073]; EIF4A3 (BioGRID) [PMID 31586073]; EIF4G1 (BioGRID) [PMID 31586073]; EIF4G2 (BioGRID) [PMID 31586073]; EIF4G3 (BioGRID) [PMID 31586073]; EIF5AL1 (BioGRID) [PMID 31586073]; EIF5B (BioGRID) [PMID 31586073]; EIF6 (BioGRID) [PMID 31586073]; ELAVL1 (BioGRID) [PMID 31586073]; ELAVL2 (BioGRID) [PMID 31586073]; ELL2 (BioGRID) [PMID 31586073]; ENO1 (BioGRID) [PMID 22658674]; EPAS1 (BioGRID) [PMID 31586073]; EPHB2 (BioGRID) [PMID 31586073]; EPPK1 (BioGRID) [PMID 31586073]; EPRS1 (BioGRID) [PMID 31586073]; ERC1 (IntAct/BioGRID) [PMID 26496610]; ERH (BioGRID) [PMID 31586073]; ERVFC1-1 (BioGRID) [PMID 31586073]; ESR2 (BioGRID) [PMID 29509190]; ESYT1 (BioGRID) [PMID 31586073]; ETFA (BioGRID) [PMID 31586073]; ETFB (BioGRID) [PMID 31586073].
KIF23 interacts with EXOC3L4 (BioGRID) [PMID 31586073]; FAF2 (BioGRID) [PMID 31586073]; FAM120A (BioGRID) [PMID 31586073]; FAM149B1 (BioGRID) [PMID 31586073]; FAM83B (BioGRID) [PMID 31586073]; FAM83F (BioGRID) [PMID 31586073]; FAM83H (BioGRID) [PMID 31586073]; FAM9B (BioGRID) [PMID 33961781]; FARP1 (BioGRID) [PMID 31586073]; FARSA (BioGRID) [PMID 31586073]; FASN (BioGRID) [PMID 31586073]; FBL (BioGRID) [PMID 31586073]; FBXO21 (BioGRID) [PMID 31586073]; FBXW7 (BioGRID) [PMID 33658012]; FIG4 (BioGRID) [PMID 31586073]; FIGN (BioGRID) [PMID 31586073]; FLG (BioGRID) [PMID 31586073]; FLG2 (BioGRID) [PMID 31586073]; FLNA (BioGRID) [PMID 31586073]; FLNB (BioGRID) [PMID 31586073]; FLOT1 (BioGRID) [PMID 31586073]; FLOT2 (BioGRID) [PMID 31586073]; FMR1 (BioGRID) [PMID 31586073]; FN3KRP (BioGRID) [PMID 31586073]; FOLR1 (BioGRID) [PMID 31586073].
KIF23 interacts with FOXA1 (BioGRID) [PMID 27926873]; FRY (BioGRID) [PMID 31586073]; FRYL (BioGRID) [PMID 31586073]; FTSJ3 (BioGRID) [PMID 31586073]; FUS (BioGRID) [PMID 31586073]; FXR1 (BioGRID) [PMID 31586073]; FXR2 (BioGRID) [PMID 31586073]; FYCO1 (BioGRID) [PMID 20562859]; FYN (BioGRID) [PMID 31586073]; G3BP1 (BioGRID) [PMID 26777405, 31586073]; G3BP2 (BioGRID) [PMID 31586073]; GALK1 (BioGRID) [PMID 31586073]; GAPDH (BioGRID) [PMID 31586073]; GAREM2 (BioGRID) [PMID 31586073]; GARS1 (BioGRID) [PMID 31586073]; GART (BioGRID) [PMID 31586073]; GATA4 (BioGRID) [PMID 35182466]; GCN1 (BioGRID) [PMID 31586073]; GEMIN4 (BioGRID) [PMID 31586073]; GEN1 (BioGRID) [PMID 31586073]; GFAP (BioGRID) [PMID 31586073]; GFPT1 (BioGRID) [PMID 31586073]; GNA11 (BioGRID) [PMID 31586073]; GNAI1 (BioGRID) [PMID 31586073]; GNAI2 (BioGRID) [PMID 31586073].
KIF23 interacts with GNAI3 (BioGRID) [PMID 31586073]; GNAS (BioGRID) [PMID 31586073]; GNAT3 (BioGRID) [PMID 31586073]; GNB1 (BioGRID) [PMID 31586073]; GNB2 (BioGRID) [PMID 31586073]; GNG12 (BioGRID) [PMID 31586073]; GNL3 (BioGRID) [PMID 31586073]; GPATCH2 (BioGRID) [PMID 31586073]; GPRC5A (BioGRID) [PMID 31586073]; GPX4 (BioGRID) [PMID 31586073]; GRB7 (BioGRID) [PMID 34718347]; GRWD1 (BioGRID) [PMID 31586073]; GSN (BioGRID) [PMID 31586073]; GSTK1 (BioGRID) [PMID 31586073]; GSTM3 (BioGRID) [PMID 31586073]; GTPBP4 (BioGRID) [PMID 31586073]; GUSBP5 (BioGRID) [PMID 33961781]; H1-4 (BioGRID) [PMID 31586073, 35831314]; H1-5 (BioGRID) [PMID 31586073]; H1-6 (BioGRID) [PMID 31586073]; H2AC11 (BioGRID) [PMID 31586073]; H2AC13 (BioGRID) [PMID 31586073]; H2AC15 (BioGRID) [PMID 31586073]; H2AC16 (BioGRID) [PMID 31586073]; H2AC17 (BioGRID) [PMID 31586073].
KIF23 interacts with H2AC21 (BioGRID) [PMID 31586073]; H2AX (BioGRID) [PMID 31586073]; H2AZ1 (BioGRID) [PMID 31586073]; H2BC1 (BioGRID) [PMID 31586073]; H2BC10 (IntAct/BioGRID) [PMID 25281560, 34079125]; H2BC11 (BioGRID) [PMID 31586073]; H2BC21 (BioGRID) [PMID 35271311]; H2BC4 (IntAct/BioGRID) [PMID 25281560, 34079125]; H2BC6 (IntAct/BioGRID) [PMID 25281560, 34079125]; H2BC7 (IntAct/BioGRID) [PMID 25281560, 34079125]; H2BC8 (IntAct/BioGRID) [PMID 25281560, 34079125]; H3-3A (BioGRID) [PMID 36089195]; H3-3B (BioGRID) [PMID 36089195]; H3-5 (BioGRID) [PMID 31586073]; H3C1 (IntAct/BioGRID) [PMID 25281560, 29568061, 34079125, 36089195]; H3C10 (IntAct/BioGRID) [PMID 25281560, 29568061, 34079125, 36089195]; H3C11 (IntAct/BioGRID) [PMID 25281560, 29568061, 34079125, 36089195]; H3C12 (IntAct/BioGRID) [PMID 25281560, 29568061, 34079125, 36089195]; H3C2 (IntAct/BioGRID) [PMID 25281560, 29568061, 34079125, 36089195]; H3C3 (IntAct/BioGRID) [PMID 25281560, 29568061, 34079125, 36089195]; H3C4 (IntAct/BioGRID) [PMID 25281560, 29568061, 34079125, 36089195]; H3C6 (IntAct/BioGRID) [PMID 25281560, 29568061, 34079125, 36089195]; H3C7 (IntAct/BioGRID) [PMID 25281560, 29568061, 34079125, 36089195]; H3C8 (IntAct/BioGRID) [PMID 25281560, 29568061, 34079125, 36089195]; H4C1 (BioGRID) [PMID 30804502, 31586073].
KIF23 interacts with H4C11 (BioGRID) [PMID 30804502, 31586073]; H4C12 (BioGRID) [PMID 30804502, 31586073]; H4C13 (BioGRID) [PMID 30804502, 31586073]; H4C14 (BioGRID) [PMID 30804502, 31586073]; H4C15 (BioGRID) [PMID 30804502, 31586073]; H4C16 (BioGRID) [PMID 30804502, 31586073]; H4C2 (BioGRID) [PMID 30804502, 31586073]; H4C3 (BioGRID) [PMID 30804502, 31586073]; H4C4 (BioGRID) [PMID 30804502, 31586073]; H4C5 (BioGRID) [PMID 30804502, 31586073]; H4C6 (BioGRID) [PMID 30804502, 31586073]; H4C7 (BioGRID) [PMID 31586073]; H4C8 (BioGRID) [PMID 30804502, 31586073]; H4C9 (BioGRID) [PMID 30804502, 31586073]; HADHA (BioGRID) [PMID 31586073]; HADHB (BioGRID) [PMID 31586073]; HDAC6 (BioGRID) [PMID 31586073]; HEATR1 (BioGRID) [PMID 31586073]; HEATR5B (BioGRID) [PMID 31586073]; HEPACAM (BioGRID) [PMID 31586073]; HERC5 (BioGRID) [PMID 31586073]; HHLA1 (BioGRID) [PMID 31586073]; HKDC1 (BioGRID) [PMID 31586073]; HLA-B (BioGRID) [PMID 31586073]; HLA-C (BioGRID) [PMID 31586073].
KIF23 interacts with HMMR (BioGRID) [PMID 31586073]; HNRNPA1 (BioGRID) [PMID 31586073]; HNRNPA1L2 (BioGRID) [PMID 31586073]; HNRNPA2B1 (BioGRID) [PMID 31586073]; HNRNPA3 (BioGRID) [PMID 31586073]; HNRNPAB (BioGRID) [PMID 31586073]; HNRNPC (BioGRID) [PMID 31586073]; HNRNPCL2 (BioGRID) [PMID 31586073, 33961781]; HNRNPDL (BioGRID) [PMID 31586073]; HNRNPF (BioGRID) [PMID 31586073]; HNRNPH2 (BioGRID) [PMID 31586073]; HNRNPH3 (BioGRID) [PMID 31586073]; HNRNPK (BioGRID) [PMID 31586073]; HNRNPL (BioGRID) [PMID 31586073]; HNRNPM (BioGRID) [PMID 31586073]; HNRNPR (BioGRID) [PMID 31586073]; HNRNPU (BioGRID) [PMID 31586073]; HNRNPUL1 (BioGRID) [PMID 31586073]; HOXA3 (BioGRID) [PMID 31586073]; HPS5 (BioGRID) [PMID 31586073]; HRNR (BioGRID) [PMID 31586073]; HSD17B10 (BioGRID) [PMID 31586073]; HSD17B4 (BioGRID) [PMID 31586073]; HSP90AA5P (BioGRID) [PMID 31586073]; HSP90AB1 (BioGRID) [PMID 31586073].
KIF23 interacts with HSP90AB2P (BioGRID) [PMID 31586073]; HSP90AB3P (BioGRID) [PMID 31586073]; HSP90AB4P (BioGRID) [PMID 31586073]; HSP90B1 (BioGRID) [PMID 31586073]; HSPA1A (BioGRID) [PMID 32687490]; HSPA1B (BioGRID) [PMID 32687490]; HSPA5 (BioGRID) [PMID 35831314]; HSPA7 (BioGRID) [PMID 31586073, 32687490]; HSPA8 (BioGRID) [PMID 35831314]; HSPB1 (BioGRID) [PMID 31586073]; HSPD1 (BioGRID) [PMID 31586073]; HTT (IntAct/BioGRID) [PMID 26496610]; HUWE1 (BioGRID) [PMID 31586073]; IARS1 (BioGRID) [PMID 31586073]; IDH2 (BioGRID) [PMID 31586073]; IDUA (BioGRID) [PMID 31586073]; IFI16 (BioGRID) [PMID 25693804]; IFITM1 (BioGRID) [PMID 34709727]; IFITM3 (BioGRID) [PMID 34709727]; IGF2BP1 (BioGRID) [PMID 31586073]; IGF2BP2 (BioGRID) [PMID 31586073]; IGF2BP3 (BioGRID) [PMID 31586073]; IKBKG (BioGRID) [PMID 18511905]; ILF2 (BioGRID) [PMID 31586073]; ILF3 (BioGRID) [PMID 31586073].
KIF23 interacts with ILK (BioGRID) [PMID 31586073]; IMMT (BioGRID) [PMID 31586073]; IMP3 (BioGRID) [PMID 31586073]; IMPDH2 (BioGRID) [PMID 31586073]; INCA1 (BioGRID) [PMID 31586073]; INCENP (BioGRID) [PMID 31586073]; INF2 (BioGRID) [PMID 31586073]; INO80B (BioGRID) [PMID 28561026]; IPO5 (BioGRID) [PMID 31586073]; IPO7 (BioGRID) [PMID 31586073]; IQGAP1 (BioGRID) [PMID 31586073]; IQGAP3 (BioGRID) [PMID 31586073]; ITPR2 (BioGRID) [PMID 31586073]; ITPR3 (BioGRID) [PMID 31586073]; JUP (BioGRID) [PMID 31586073]; KCTD10 (BioGRID) [PMID 31586073]; KHDRBS1 (BioGRID) [PMID 31586073]; KHSRP (BioGRID) [PMID 31586073]; KIAA0753 (DIP) [PMID 26297806]; KIF11 (BioGRID) [PMID 31586073]; KIF13B (BioGRID) [PMID 31586073]; KIF14 (BioGRID) [PMID 31586073]; KIF20A (BioGRID) [PMID 31586073]; KIF20B (BioGRID) [PMID 31586073]; KIF27 (BioGRID) [PMID 31586073].
KIF23 interacts with KIFC3 (BioGRID) [PMID 31586073]; KLF16 (IntAct/BioGRID) [PMID 35140242]; KPNA2 (BioGRID) [PMID 31586073]; KPNB1 (BioGRID) [PMID 31586073]; KRI1 (BioGRID) [PMID 31586073]; KRR1 (BioGRID) [PMID 31586073]; LACTB (BioGRID) [PMID 31586073]; LAMA2 (BioGRID) [PMID 31586073]; LARP1 (BioGRID) [PMID 31586073]; LARP1B (BioGRID) [PMID 31586073]; LARP4 (BioGRID) [PMID 31586073]; LARS1 (BioGRID) [PMID 35831314]; LATS1 (BioGRID) [PMID 35941108]; LATS2 (BioGRID) [PMID 25658096]; LGALS1 (BioGRID) [PMID 31586073]; LIG3 (BioGRID) [PMID 26344197, 31586073]; LIMA1 (BioGRID) [PMID 31586073]; LIMK1 (BioGRID) [PMID 25786116]; LMNA (BioGRID) [PMID 31586073]; LMNB2 (BioGRID) [PMID 31586073]; LONP1 (BioGRID) [PMID 31586073]; LONRF2 (BioGRID) [PMID 31586073]; LPCAT1 (BioGRID) [PMID 31586073]; LRPPRC (BioGRID) [PMID 31586073]; LRRC1 (BioGRID) [PMID 31586073].
KIF23 interacts with LRRC59 (BioGRID) [PMID 31586073]; LRRC8B (BioGRID) [PMID 31586073]; LUC7L3 (BioGRID) [PMID 31586073]; LYAR (BioGRID) [PMID 31586073]; LYN (BioGRID) [PMID 31586073]; LYPD3 (BioGRID) [PMID 31586073]; MACF1 (BioGRID) [PMID 31586073]; MACROH2A1 (BioGRID) [PMID 31586073]; MACROH2A2 (BioGRID) [PMID 31586073]; MAGED2 (BioGRID) [PMID 31586073]; MAGOHB (BioGRID) [PMID 31586073]; MALT1 (BioGRID) [PMID 31586073]; MAP3K4 (IntAct/BioGRID) [PMID 26496610]; MAP4K4 (BioGRID) [PMID 31586073]; MAPK4 (BioGRID) [PMID 31586073]; MAPKAPK2 (BioGRID) [PMID 31586073]; MAPRE1 (BioGRID) [PMID 35271311]; MARS1 (BioGRID) [PMID 31586073]; MAST2 (BioGRID) [PMID 31586073]; MATN2 (BioGRID) [PMID 27684187]; MATR3 (BioGRID) [PMID 31586073]; MCM3 (BioGRID) [PMID 31586073]; MEAF6 (IntAct/BioGRID) [PMID 28514442, 33961781]; MEN1 (BioGRID) [PMID 35850772]; MEPCE (BioGRID) [PMID 31586073].
KIF23 interacts with MEX3D (BioGRID) [PMID 31586073]; MFSD9 (BioGRID) [PMID 31586073]; MICAL1 (BioGRID) [PMID 31586073]; MICAL2 (BioGRID) [PMID 31586073]; MICAL3 (IntAct/BioGRID) [PMID 26496610, 27528609, 31586073]; MINK1 (BioGRID) [PMID 31586073]; MISP (BioGRID) [PMID 31586073]; MKI67 (BioGRID) [PMID 31586073]; MKRN3 (BioGRID) [PMID 31586073]; MME (BioGRID) [PMID 31586073]; MOV10 (BioGRID) [PMID 22658674, 31586073]; MPHOSPH10 (BioGRID) [PMID 31586073]; MPRIP (BioGRID) [PMID 31586073]; MRPL19 (BioGRID) [PMID 31586073]; MRPL23 (BioGRID) [PMID 31586073]; MRPS21 (BioGRID) [PMID 31586073]; MRPS22 (BioGRID) [PMID 31586073]; MRPS27 (BioGRID) [PMID 31586073]; MRPS35 (BioGRID) [PMID 31586073]; MRS2 (BioGRID) [PMID 31586073]; MRTO4 (BioGRID) [PMID 31586073]; MSH6 (BioGRID) [PMID 31586073]; MSLNL (BioGRID) [PMID 31586073]; MTCL1 (BioGRID) [PMID 31586073]; MTCL2 (BioGRID) [PMID 31586073].